Gene set: ovarian neoplasm
Species: Homo sapiens
Database: Enrichr library DisGeNET
Set type: genes associated with a disease
Resource: https://www.disgenet.org

Genes (937):
HIF1A, HPN, MAP2K4, ARL11, SLC3A2, ARID3B, NRG1, CUX1, SERPINB5, ATR, PIK3CA, KDM1A, OCIAD1, IL18, LGMN, ERCC5, UCHL1, EZH2, MARCHF7, ASRGL1, IGFBP2, CPNE3, HSD11B2, ATG5, MKI67,
CD274, SMARCA4, MGMT, PAEP, MSH2, AURKA, FGF16, DPH1, MTA1, SRRM2, PTEN, CA9, HTRA1, AMHR2, CTAG2, PRKCA, RUNX1T1, AGPAT2, ERCC2, ZNF253, IL6ST, SQSTM1, VTN, IL13, NPEPPS,
BAP1, MIR200C, KLK8, AQP1, PSD3, MARCKSL1, KLRK1, LTB4R2, BIRC2, F3, HSF1, UTRN, FLT1, BCAT1, ETS2, PSAP, CS, DESI2, SERPINA5, ITGB1, ACRBP, MIR223, SFN, HOXD9, AGTR1,
CYP1A2, USP36, NAPSA, CHD5, GLI1, RASGRF1, RNF43, EPO, CDH13, RAD51C, FZD1, CREB1, PRKACA, RAD51D, GSK3B, HIC1, RUNX3, MSH3, VDR, ERVW-1, CPE, MIR20A, ABRAXAS1, SKAP1, CDKN1A,
TNFRSF10C, DEFB110, GPC3, NT5E, GATA3, ERCC1, KDR, KLK6, STAT5A, TERC, CCL2, ANGPT2, IL16, SEPTIN9, ST14, KLK15, RREB1, VEGFD, ADM, MRE11, RRM1, RBFOX2, NFATC1, IL17A, PLPP1,
ACHE, BCL10, MIRLET7B, WLS, IL10, PSME1, YAP1, PLAGL1, XPA, HBEGF, RAD50, PALB2, ANXA3, PEBP4, FANCD2, PCSK6, GNRH2, CTSD, ATF3, PELP1, FANCF, MIR17, MAP3K1, RBMS3, SATB1,
FGFR4, LMNA, UBE2V1, RRAS2, SOX3, HDAC6, PAK1, ACVR1C, MBD2, NME2, MSH6, RUNX1, FN1, HYAL1, CCND2, FBXW7, GBE1, HCCS, MRPL28, SERPINF1, JUN, GREB1, WNT7A, QRSL1, IL6R,
DCTN6, PAX8, FBLN5, PIK3CD, NME1, EDN1, PSMC3IP, E2F7, ABCC3, EYA2, GRPR, PLA2G4C, MIR30C1, CRP, THPO, RBBP8, DNMT1, RAF1, CXADR, LIF, VEGFA, FILIP1L, MST1R, IL1R2, SFRP2,
FCN3, PSD4, GRN, CIB1, ARID1A, TCEAL7, PDGFB, NTRK2, LAMC2, CTNNBL1, NEO1, ATP7A, MAGEA1, FASN, SOX9, TICAM2, EIF5A2, DIRAS3, GRB2, PEBP1, KLK5, DEPDC5, PTK2, FRA6E, BMAL1,
PIK3CG, AQP5, SMARCE1, ZBTB46, ASNS, NEURL1, ENPP2, EPHB2, ARHGAP24, PEDS1, MTOR, GAS6, C19orf12, EPHB4, GHRH, PECAM1, CXCL1, TP73, SULF1, CLU, IL1RN, RAC1, IL4R, FAS, CCN2,
CTCF, PTCH1, TBX3, THEMIS2, LAMP1, PRKCI, MDM4, MIR485, FRA7G, ATP11B, RAB25, ZNF300P1, ALCAM, WT1, NR1H2, PTGS1, ZNRD2, S100P, ACTR3, BCL2L1, HOXB9, C5AR1, PTPA, TAS2R64P, NAV3,
TRIM37, DROSHA, FLT4, PMS2, CDCP1, PCNA, SELENBP1, LPAR3, GRHL2, CYP1B1, TGFBR3, HOXD1, CAMP, BMP4, NOX4, XIAP, STAT5B, PITX2, CDC42, MIR30C2, TUBB, MSLN, TBC1D9, ZNF350, ZEB1,
SRC, PGRMC1, SRPK1, MMP2, DDX1, SPARC, SLC2A1, CDK2, IL7, XRCC1, SKP2, MIR146A, HLA-B, MIR511, PEDS1-UBE2V1, PTGER2, ADI1, CAV1, BNC2, OTUD7B, KIFC1, TRBV20OR9-2, PLAUR, HOXD11, TSG101,
KLK10, APOE, SAI1, PTGS2, CRH, EREG, DUSP6, PTN, TMED7-TICAM2, SOD2, TP53BP1, VAV2, PGK1P1, UQCRFS1, PRKAA1, RAP1B, FOXM1, WFDC2, MYC, CAMK4, HLA-DQA1, H3-3B, FOXO1, APC, THRB,
ATP7B, PEA15, HOXA7, SGK1, SLC25A1, RHOA, MAVS, PLAAT4, MAP3K8, DCC, HLA-G, MIB1, PRKN, COPS5, BSG, FAM32A, GAB2, KLK11, ESR1, NXT1, ABCB1, STAT3, CDK4, DNAJC15, RASSF1,
YPEL3, IL1B, IGF2-AS, MAP2K1, BCL9, MAGED4B, PFN1, RHOB, B2M, LHCGR, SPANXA2, SGTA, CCN1, PON1, LGALS3BP, PADI4, PLAG1, CHMP4C, LIN28A, SERPINA3, EPCAM, DAB2, CD59, CTCFL, SERBP1,
S100A14, PRTFDC1, CD82, ETV5, MSC, AXL, RNASET2, GSTO2, MPL, DICER1, VCAN, PTBP1, IGF2, PSEN2, AKR1C1, MIR21, TGFBI, SCAF1, BCL2, MUC2, ICAM1, MIR18B, CTNNB1, GNRHR, VMP1,
CDH17, UBR5, PPP1R2C, WASL, INSR, MIRLET7A3, IGFBP5, CD34, TIMP1, IL13RA2, GPC1, ITGB3, BABAM1, TPO, DNMT3B, PHB1, URI1, TRPC3, PAPPA, LPA, CTNNA1, DECR1, PSMB9, CYP19A1, ID2,
SAT1, CEACAM5, GRP, MIR141, MAGED4, SUB1, LY75, CORO1A, FGFR2, TMED7, CD24, PBX1, SLC12A9, GAST, IL24, BCAR1, CYP1A1, SMAD2, SCGB2A1, CYP24A1, S100A4, PPP2R1A, MET, COL4A2, CSF1,
ATG7, TK1, ESRRA, S100A7, SIX5, SNCG, ANGPTL2, TFF1, EEF1A2, GNRH1, AGR2, COL18A1, RPL10P17, NR5A1, PLAT, CBS, CD44, RHOC, MUC13, HMGA2, AKAP13, ZNF569, NFIL3, CCNG2, DLX4,
CHST3, CSF1R, MEN1, LPAR2, PLEKHF1, IFFO1, RARA, FGF7, TNFRSF12A, CLPTM1L, TLR2, ERCC4, HAS1, ALOX5, BCR, FST, ZNF436, TPD52, CSK, ID1, NBR1, KLK9, ITIH2, PRSS8, PRSS41,
IQGAP1, SHMT1, PHF20, HTRA3, MYD88, SPANXA1, CFLAR, ZNF763, FRAT1, CYP3A4, INHBE, BCHE, TGM2, KITLG, ITGAV, PAX2, NOTCH1, GDF15, NR0B1, EGF, PROS1, HNF1B, TUBB3, L1CAM, PTAFR,
PSAT1, KISS1, FASLG, ACVR1, FBXO5, IL1A, SMAD7, NOS2, ALK, AICDA, MIR708, MDK, VCAM1, RNASEL, PLCZ1, FGF2, KIT, CXCL11, POMC, AMH, TOP2A, TUSC3, BRIP1, WDR77, MUC16,
IL6, SOD1, HPGDS, CDKN1B, EIF4E, E2F1, EEF1A1, FHIT, CHP2, NFKB1, TRO, NPPA, GATA4, WNT2B, CALCA, MAP2K2, CAMKK2, TNFRSF10A, TMEM158, ATN1, MAGEA3, PNP, PXN, FTSJ1, RASSF2,
ING1, PTP4A3, ESR2, EPHA2, PAK2, CBR3, NOTCH3, RNASE2, LIN28B, UQCRC1, ERBB4, MIR497, PTK6, NRAS, STK11, FKBP10, PGR, MUC4, ERCC3, POU5F1, DLL4, ERBB3, E2F2, ILK, SHBG,
AHR, PMS1, PDGFRB, ADAM15, TNF, BRAF, THY1, WWOX, TMPRSS3, DYRK1B, PPP2R5D, CXCL8, UBE2I, JAG1, PLXNB1, PSMD9, TSGA10, GSTT1, SMAD4, PDGFRA, EBAG9, GSTP1, KLF6, BAIAP2L1, IFNG,
HLA-DRB1, GPR150, SOHLH2, BRD2, FCN2, EGFR, ETS1, HGF, PPP1CC, CP, CEACAM6, THOC1, FTSJ3, PAWR, REG4, NTRK1, CARD10, VHL, CDK12, SPAG11B, SPA17, SCLC1, SRSF3, FGF8, DDR1,
MIF, IDE, GADD45A, ERBB2, ITGAE, NPLOC4, IL11RA, BAD, PEG3, NACC1, TYMS, AQP3, CHIC1, INSL3, TIPARP, ABCG2, HOXB13, DLEC1, AKT2, KLK4, ABCB11, SLPI, LMO4, LTB4R, MCAM,
EDNRA, COMMD3-BMI1, MTHFR, GJA1, KLF8, IRS1, PPM1D, SLC5A5, TNFSF10, MUC5AC, APEX1, PTTG1, SOS1, ATM, SFRP1, DUSP1, CTBP2, CD164, ADRM1, DUSP4, EPB41L3, MIR193B, FOXO3, SPDEF, CD63,
CLIP1, MIR634, MDM2, CRHR1, GDI1, BACH2, ZNF217, KLRC4-KLRK1, FOXP3, HMGA1, CLDN7, RBL2, ACTR2, PLG, ID4, BECN1, CTNNA3, HEG1, IGFBP3, HOXA5, EPHX1, RIGI, GJB2, PTPRZ1, ANIB1,
IGF1, BARD1, CDKN2B, VTCN1, CGB5, TMSB10, CXCL12, FANCA, ZFPM2, UNC93A, GALT, PLAU, HLTF, EPB41, ROCK1, DLC1, MIR498, DOK1, HLA-DMB, SULT1A1, AR, KRAS, CASP5, TP53, HRAS,
MMP9, MMP14, TYMP, IL15, PPARG, ADAM19, KLK7, EMSY, HDAC3, OTUB1, ITGA5, CDH11, POP4, PTPN13, GATA6, MAP3K3, SPP1, DDB2, NBN, APOBEC3A, RSF1, BRCA2, IFI27, UIMC1, PPP3CA,
SNAI1, PNO1, NRP1, FOXL2, SDC1, DCN, ERCC6, CLDN3, CHRD, MMP7, DDX5, CRIPTO, ATP13A4, HOXA4, MAPK1, CABLES1, OVCA2, IL4, RAD51, CASP3, GALNT3, FBXO32, CCND1, TNC, BRCA1,
MECOM, MAPK14, EEF1B2P2, KLK3, LTBP1, NEDD9, GPLD1, FOLR1, SULT1E1, CSF2, KRT7, MLH1, TMPRSS4, IGF2R, TERT, CDH1, THBS2, ZACN, TTF1, SRSF10, FSHR, CCDC54, EFEMP1, TGFA, BMI1,
EPOR, DNAH8, PIK3R1, MT-CO2, SPAG11A, AKT3, LRWD1, GGT1, SPANXC, TLR1, OPCML, CEACAM8, TIMP2, NCOA3, IL2, FGF1, VSIG1, ABCC1, CDKN1C, CDR2, CD40, MME, TSC1, ISG15, KLK13,
CTSB, MMP1, UGT1A1, EFNB3, RBP1, CTAG1B, ZNF629, GSTM1, RELA, NEU1, KEAP1, AREG, SLC31A1, ITGA8, ETV4, RHBDF2, KLF2, ACTN4, DDX4, BIRC5, POSTN, CDKN2A, CLDN4, SST, NME1-NME2,
FOXP1, SERPINE1, MAPK3, SETD2, PIK3CB, DPYD, TGFBR2, TCHP, PYGO2, PTGDS, RPS6KB1, CCNA2, NTS, SPINT2, CALCR, HPSE, CTTN, APOBEC3A_B, CCNE1, TGFB1, TP63, AKT1, ROBO3, TLR4, IGF2BP1,
QKI, SF1, XRCC2, MUC1, TRAP, SP1, CXCR3, MYOD1, ADAM17, CHEK2, FRA9E, SIK3
